CHEMBL211740 TTD 00003979
Homo sapiens, Enrichr library DSigDB

Set type: genes related to a drug: targets, kinase assay hits, perturbation signatures and literature links
Resource: http://tanlab.ucdenver.edu/DSigDB/DSigDBv1.0/

Genes (13):
- ALOX5 (arachidonate 5-lipoxygenase)
- APP (amyloid beta precursor protein)
- CASP3 (caspase 3)
- NFKB1 (nuclear factor kappa B subunit 1)
- NPC1 (NPC intracellular cholesterol transporter 1)
- RAB9A (RAB9A, member RAS oncogene family)
- RELA (RELA proto-oncogene, NF-kB subunit)
- SENP6 (SUMO specific peptidase 6)
- SENP7 (SUMO specific peptidase 7)
- SENP8 (SUMO peptidase family member, NEDD8 specific)
- SMN1 (survival of motor neuron 1, telomeric)
- SMN2 (survival of motor neuron 2, centromeric)
- STAT1 (signal transducer and activator of transcription 1)
